hsa04623 Cytosolic DNA sensing pathway
Homo sapiens, miEAA, miRWalk Pathways mature

microRNAs (61):
- hsa-miR-195-5p
- hsa-miR-98-5p
- hsa-let-7b-5p
- hsa-miR-365a-3p
- hsa-miR-218-5p
- hsa-miR-16-5p
- hsa-miR-196a-5p
- hsa-miR-7-5p
- hsa-miR-423-3p
- hsa-miR-149-5p
- hsa-miR-92a-3p
- hsa-miR-21-5p
- hsa-miR-204-5p
- hsa-miR-373-3p
- hsa-miR-96-5p
- hsa-miR-221-3p
- hsa-miR-26b-5p
- hsa-miR-335-5p
- hsa-miR-9-5p
- hsa-miR-155-5p
- hsa-miR-23b-3p
- hsa-miR-423-5p
- hsa-miR-26a-5p
- hsa-miR-146a-5p
- hsa-miR-25-3p
- hsa-miR-125a-5p
- hsa-miR-34a-5p
- hsa-miR-615-3p
- hsa-miR-15a-5p
- hsa-miR-30e-5p
- hsa-miR-484
- hsa-miR-93-5p
- hsa-miR-769-3p
- hsa-miR-210-3p
- hsa-miR-151a-3p
- hsa-miR-625-5p
- hsa-miR-30e-3p
- hsa-miR-146b-5p
- hsa-miR-124-3p
- hsa-let-7e-5p
- hsa-miR-10a-5p
- hsa-miR-324-5p
- hsa-miR-331-3p
- hsa-miR-374a-3p
- hsa-miR-199a-5p
- hsa-miR-223-3p
- hsa-miR-145-5p
- hsa-miR-200c-3p
- hsa-miR-24-3p
- hsa-miR-1226-3p
- hsa-miR-296-5p
- hsa-miR-346
- hsa-miR-1301-3p
- hsa-miR-122-5p
- hsa-let-7a-5p
- hsa-miR-320a-3p
- hsa-miR-197-3p
- hsa-miR-30d-5p
- hsa-miR-130b-3p
- hsa-miR-1-3p
- hsa-miR-186-5p
